Organism: Drosophila melanogaster
Source: FlyBase phenotype annotations (phenotypic class, or the anatomical structure affected)

Genes whose perturbation gives this phenotype (77):
- tsl (torso-like): tsl<tor.PF> PMID:9510028
- bun (bunched): bun<00255> PMID:9549054
- luc (luckenhaft): luc<RN> (maternal effect) PMID:2492966; luc<QG> (maternal effect) PMID:2492966; luc<QA> (maternal effect) PMID:2492966
- gl(2R)243-17 (gl(2R)243-17): gl(2R)243-17<2R-243-17> (germline clone, maternal effect)
- osa (osa): osa<2> (germline clone) PMID:9895321; osa<1> (germline clone) PMID:9895321; osa<3R-68-33> (germline clone, maternal effect); 4 more
- sqh (spaghetti squash): sqh<A21.Tag:FLAG> (germline clone) PMID:9927594; sqh<Gp6> (germline clone)
- retn (retained): retn<1> (germline clone) PMID:10477301; retn<2> (germline clone) PMID:10477301
- gl(2R)18-14: gl(2R)18-14<2R-18-14> (germline clone, maternal effect); gl(2R)18-14<2R-18-14> (germline clone, maternal effect) PMID:15166158
- en (engrailed): en<LI034>
- Kr (Kruppel): Kr<If-R1> PMID:9724781; Kr<25> PMID:9724781
- gl(2L)266-11 (gl(2L)266-11): gl(2L)266-11<2L-266-11> (germline clone, maternal effect)
- 3R-168-17 (3R-168-17): 3R-168-17<3R-168-17> (germline clone, maternal effect)
- Stat92E (Signal-transducer and activator of transcription protein at 92E): Stat92E<HJ> PMID:8650180; Stat92E<06346> PMID:11696329; Stat92E<HJ> PMID:8608596
- lilli (lilliputian): lilli<2L-75-1> (germline clone, maternal effect); lilli<2L-193-35> (germline clone, maternal effect)
- cad (caudal): cad<264> (germline clone, maternal effect)
- opa (odd paired): opa<1> PMID:7781900; opa<2> PMID:7781900; opa<B3-2> PMID:7781900
- 3L-200-14 (3L-200-14): 3L-200-14<3L-200-14> (germline clone, maternal effect)
- ed (echinoid): ed<F72> PMID:16854971; ed<lF20> PMID:16854971
- fu (fused): fu<10C> (maternal effect) PMID:3928800
- 2L-250-35 (2L-250-35): 2L-250-35<2L-250-35> (germline clone, maternal effect)
- pcs (parcas): pcs<gs> (maternal effect) PMID:16987509
- Inx2 (Innexin 2): Inx2<G0016> PMID:15047872
- ftz-f1 (ftz transcription factor 1): ftz-f1<3L-92-25> (germline clone, maternal effect); ftz-f1<3L-202-32> (germline clone, maternal effect); ftz-f1<3L-150-38> (germline clone, maternal effect); 1 more
- Spt5 (Spt5): Spt5<W049> (maternal effect) PMID:15380072
- gl(2L)37-36 (gl(2L)37-36): gl(2L)37-36<2L-37-36> (germline clone, maternal effect)
- mxc (multi sex combs): mxc<M1> PMID:9691040
- puc (puckered): puc<A251.1F3> (maternal effect) PMID:16079158; puc<2> (dorsal) PMID:9472024
- gl(3R)53-6 (gl(3R)53-6): gl(3R)53-6<3R-53-6> (germline clone, maternal effect)
- Atpalpha (Na pump alpha subunit): Atpα<01164> PMID:9549054
- zih: zih<2R-91-38> (germline clone, maternal effect)
- ptc (patched): ptc<unspecified>
- odd (odd skipped): odd<hs.PS> PMID:9806933
- l(1)5PP10 (lethal (1) 5PP10): l(1)5PP10<1> (germ-line clone) PMID:2499512
- Abd-B (Abdominal B): Abd-B<hsm> PMID:9654029
- ovo (ovo): ovo<D3> (maternal effect) PMID:10648246
- Rho1 (Rho1): Rho1<unspecified> PMID:12135916
- ftz (fushi tarazu): ftz<hs.PS> (heat sensitive) PMID:11245576; ftz<LRAAA.NTS.hs> (heat sensitive); ftz<hs.Tag:MYC> (heat sensitive); 5 more
- hth (homothorax): hth<Meis1-P2> PMID:9463350; hth<dtl-S142204> PMID:9463350
- wg (wingless): wg<l-12> (heat sensitive) PMID:15930099
- lic (licorne): lic<H6> PMID:10364162; lic<G24> PMID:10364162
- X-63-3 (X-63-3): X-63-3<X-63-3> (germline clone, maternal effect) PMID:15166158
- 3R-196-22 (3R-196-22): 3R-196-22<3R-196-22> (germline clone, maternal effect)
- Egfr (Epidermal growth factor receptor): Egfr<tsla> (heat sensitive) PMID:15930099
- D (Dichaete): D<hs.PR> PMID:8951082
- HDAC1 (Histone deacetylase 1): HDAC1<04556> PMID:9549054
- Src42A (Src oncogene at 42A): Src42A<26-1> PMID:15857910
- Scm (Sex comb on midleg): Scm<D1> PMID:9755199; Scm<M56> PMID:9755199
- cdi (center divider): cdi<07013> PMID:9549054
- misp (misstep): misp<1> (maternal effect) PMID:2492966
- X-97-26 (X-97-26): X-97-26<X-97-26> (germline clone, maternal effect) PMID:15166158
- msn (misshapen): msn<172> (dorsal closure stage) PMID:16794032
- bek: bek<1> (germline clone, maternal effect) PMID:15454535
- lin (lines): lin<unspecified> (anterior)
- Deaf1 (Deformed epidermal autoregulatory factor-1): Deaf1<S10B> (non-rescuable maternal effect) PMID:12112874; Deaf1<k3> (non-rescuable maternal effect) PMID:12112874
- nmo (nemo): nmo<adk1> (germline clone, maternal effect) PMID:12385750
- kis (kismet): kis<2L-89-19> (germline clone, maternal effect)
- frc (fringe connection): frc<00073> PMID:16049108
- squ (squash): squ<HK35> (maternal effect) PMID:2492966
- slip (slipshod): slip<1> (maternal effect) PMID:2492966
- 3R-35-29 (3R-35-29): 3R-35-29<3R-35-29> (germline clone, maternal effect)
- esc (extra sexcombs): esc<2L-80-2> (germline clone, rescuable maternal effect); esc<6> PMID:1350533
- bot (botch): bot<QI> PMID:2492966
- eve (even skipped): eve<hs.PS> (heat sensitive) PMID:11245576; eve<unspecified>; eve<2R-226-8> PMID:15166158; 2 more
- cos (costa): cos<5> (germline clone) PMID:3596008; cos<2R-183-20> (germline clone, maternal effect); cos<2R-183-20> (germline clone, maternal effect) PMID:15166158; 2 more
- hh (hedgehog): hh<ts2> (heat sensitive) PMID:15930099
- pratf (pratfall): pratf<PD> (maternal effect) PMID:2492966
- Gug (Grunge): Gug<519> (germline clone, non-rescuable maternal effect) PMID:15454535; Gug<3333> (germline clone, non-rescuable maternal effect) PMID:15454535; Gug<35> (non-rescuable maternal effect) PMID:11874908; 1 more
- arm (armadillo): arm<1> (cell autonomous, somatic clone); arm<2> PMID:9425166; arm<1>
- Polr2B (RNA polymerase II subunit B): Polr2B<3R-112-6> (germline clone, maternal effect); Polr2B<3R-92-38> (germline clone, maternal effect)
- oc (ocelliless): oc<otd-NP162> PMID:1979296; oc<otd-EH630> PMID:1979296; oc<otd-YH13> PMID:1979296; 4 more
- run (runt): run<29> PMID:11526071
- dlp (dally-like): dlp<MH20> PMID:38072044
- gl(3R)66-35 (gl(3R)66-35): gl(3R)66-35<3R-66-35> (germline clone, maternal effect)
- 3L-211-27 (3L-211-27): 3L-211-27<3L-211-27> (germline clone, maternal effect)
- X-100-6 (X-100-6): X-100-6<X-100-6> (germline clone, maternal effect) PMID:15166158
- X-146-21 (X-146-21): X-146-21<X-146-21> (germline clone, maternal effect)
- X-179-36 (X-179-36): X-179-36<X-179-36> (germline clone, maternal effect)

Further genes annotated to more specific terms (124):
spen exd lab salm vls dome stau Antp Dfd spn-F alb Moe cnk hry bcd sog robo1 gl(1)83-27 Pka-R1 capu Antp::Ubx nej ato tor ix
amos mTor upd1 CadN pan caly dpp psq mh apt put par-1 tud gl(2R)2-11 fs(1)N cnc N fs(1)M3 Pex1 abd-A Sce swa Pcl Acsl Dr
Pten TBPH btd Scr btz cri Ubx gro tsh sls Shc ham ttf nanos vas hop so pum gt DCP1 tkv pho vvl trk Asx
rho mod brk rump lwr Apc2 osk mam PlexB Unc-115a X-200-22 hb bowl tll sli didum chn brat gcm dos Wnt5 Raf ems Ras85D baz
gl(2R)14-22 vnd croc slp1 prd nkd shn X-162-11 rl eIF4EHP hbn 3L-61-3 fliI Pc neb spdo kni upd3 exu cic pdm2 csul sbb Abd-B::Dfd

Phenotype: embryonic segment
Any segment of the embryo.
Identifier: FBbt:00000154
Parent terms: is a segment; part of embryo
Child terms with annotated genes: embryonic head segment (54); embryonic thoracic segment (34); embryonic abdominal segment (105); embryonic neuromere (19)
